Disease: Deficiency of adenosine deaminase 2
Species: Homo sapiens
Database: Orphanet rare diseases and associated genes
Description: A rare autoinflammatory disease characterized by a broad clinical phenotype of systemic inflammation, vasculitis, early-onset stroke, immunodeficiency and bone marrow failure. The disease typically presents in young children, although adult cases are being discovered.
Identifier: ORPHA:404553
Parent terms: is a Rare systemic or rheumatologic disease with inflammatory bowel disease; is a Rare genetic vascular disease; is a Type 1 interferonopathy; is a Predominantly medium-vessel vasculitis; is a Rare pediatric vasculitis; is a Type 1 interferonopathy of childhood

Associated genes (1):
- ADA2 (adenosine deaminase 2): disease-causing germline mutation(s) (loss of function), PMID:24552284 PMID:24552285
